Organism: Mus musculus
Source: Alliance of Genome Resources curated wild-type expression
Aspect: anatomical structure

Genes expressed here (102):
- 9330159H11Rik (RIKEN cDNA 9330159H11 gene): (TS23, RNA in situ) PMID:21267068
- Acvr1b (activin A receptor, type 1B): (TS20, RNA in situ) PMID:7577669
- Anxa4 (annexin A4): (TS20, immunohistochemistry) PMID:8744441
- Arf4 (ARF GTPase 4): (TS23, RNA in situ) PMID:21267068
- Arx (aristaless related homeobox): (TS23, RNA in situ) PMID:21267068
- B230354K17Rik (RIKEN cDNA B230354K17 gene): (TS23, RNA in situ) PMID:21267068
- Capn2 (calpain 2): (TS23, RNA in situ) PMID:21267068
- Ccdc3 (coiled-coil domain containing 3): (TS23, RNA in situ) PMID:21267068
- Cdc40 (cell division cycle 40): (TS23, RNA in situ) PMID:21267068
- Cfap126 (cilia and flagella associated protein 126): (TS23, RNA in situ) PMID:21267068
- Cfap44 (cilia and flagella associated protein 44): (TS23, RNA in situ) PMID:21267068
- Col4a5 (collagen, type IV, alpha 5): (TS23, RNA in situ) PMID:21267068
- Col8a1 (collagen, type VIII, alpha 1): (TS23, RNA in situ) PMID:21267068
- Corin (corin, serine peptidase): (TS23, RNA in situ) PMID:21267068
- Cp (ceruloplasmin): (TS23, RNA in situ) PMID:21267068
- Crim1 (cysteine rich transmembrane BMP regulator 1): (TS21, RNA in situ) PMID:10642437; (TS19, RNA in situ) PMID:10642437
- Dclk1 (doublecortin-like kinase 1): (TS23, RNA in situ) PMID:21267068
- Dnah2 (dynein, axonemal, heavy chain 2): (TS23, RNA in situ) PMID:21267068
- Dnah9 (dynein, axonemal, heavy chain 9): (TS23, RNA in situ) PMID:21267068
- Dnai4 (dynein axonemal intermediate chain 4): (TS23, RNA in situ) PMID:21267068
- Drc1 (dynein regulatory complex subunit 1): (TS23, RNA in situ) PMID:21267068
- Drc7 (dynein regulatory complex subunit 7): (TS23, RNA in situ) PMID:21267068
- Dtx4 (deltex 4, E3 ubiquitin ligase): (TS23, RNA in situ) PMID:21267068
- Dusp14 (dual specificity phosphatase 14): (TS23, RNA in situ) PMID:21267068
- Elmo1 (engulfment and cell motility 1): (TS23, RNA in situ) PMID:21267068
- Esrrg (estrogen-related receptor gamma): (TS19, RNA in situ) PMID:11025225
- Fam167a (family with sequence similarity 167, member A): (TS23, RNA in situ) PMID:21267068
- Firre (functional intergenic repeating RNA element): (TS23, RNA in situ) PMID:21267068
- Foxa2 (forkhead box A2): (TS22, immunohistochemistry) PMID:10433919; (TS19, RNA in situ) PMID:7916661
- Foxk1 (forkhead box K1): (TS23, RNA in situ) PMID:21267068
- Foxp2 (forkhead box P2): (TS23, RNA in situ) PMID:21267068
- Frem2 (Fras1 related extracellular matrix protein 2): (TS23, RNA in situ) PMID:21267068
- Galnt1 (polypeptide N-acetylgalactosaminyltransferase 1): (TS20, RNA in situ) PMID:11159923
- Galnt16 (polypeptide N-acetylgalactosaminyltransferase 16): (TS23, RNA in situ) PMID:21267068
- Galnt2 (polypeptide N-acetylgalactosaminyltransferase 2): (TS20, RNA in situ) PMID:11159923
- Garem1 (GRB2 associated regulator of MAPK1 subtype 1): (TS23, RNA in situ) PMID:21267068
- Gm2a (GM2 ganglioside activator protein): (TS23, RNA in situ) PMID:21267068
- Gns (glucosamine (N-acetyl)-6-sulfatase): (TS23, RNA in situ) PMID:21267068
- Gpr37 (G protein-coupled receptor 37): (TS23, RNA in situ) PMID:21267068
- Hes1 (hes family bHLH transcription factor 1): (TS23, RNA in situ) PMID:21267068
- Iqcj (IQ motif containing J): (TS23, RNA in situ) PMID:21267068
- Itgb1 (integrin beta 1 (fibronectin receptor beta)): (TS23, RNA in situ) PMID:21267068
- Kank1 (KN motif and ankyrin repeat domains 1): (TS23, RNA in situ) PMID:21267068
- Kcnj16 (potassium inwardly-rectifying channel, subfamily J, member 16): (TS23, RNA in situ) PMID:21267068
- Kif1b (kinesin family member 1B): (TS23, RNA in situ) PMID:21267068
- Kif27 (kinesin family member 27): (TS23, RNA in situ) PMID:21267068
- Kitl (kit ligand): (TS20, immunohistochemistry) PMID:10364428
- Lama3 (laminin, alpha 3): (TS23, RNA in situ) PMID:21267068
- Lamp1 (lysosomal-associated membrane protein 1): (TS23, RNA in situ) PMID:21267068
- Lamp5 (lysosomal-associated membrane protein family, member 5): (TS23, RNA in situ) PMID:21267068
- Lgmn (legumain): (TS23, RNA in situ) PMID:21267068
- Lpin1 (lipin 1): (TS23, RNA in situ) PMID:21267068
- Lrpap1 (low density lipoprotein receptor-related protein associated protein 1): (TS23, RNA in situ) PMID:21267068
- Map3k19 (mitogen-activated protein kinase kinase kinase 19): (TS23, RNA in situ) PMID:21267068
- Mcu (mitochondrial calcium uniporter): (TS23, RNA in situ) PMID:21267068
- Mirg (miRNA containing gene): (TS23, RNA in situ) PMID:21267068
- Ndn (necdin, MAGE family member): (TS23, RNA in situ) PMID:21267068
- Nfkb1 (nuclear factor of kappa light polypeptide gene enhancer in B cells 1, p105): (TS23, RNA in situ) PMID:21267068
- Nr4a3 (nuclear receptor subfamily 4, group A, member 3): (TS23, RNA in situ) PMID:21267068
- Nrp1 (neuropilin 1): (TS20, immunohistochemistry) PMID:8575331
- Nwd1 (NACHT and WD repeat domain containing 1): (TS23, RNA in situ) PMID:21267068
- Pawr (pro-apoptotic WT1 regulator): (TS23, RNA in situ) PMID:21267068
- Pbxip1 (pre B cell leukemia transcription factor interacting protein 1): (TS23, RNA in situ) PMID:21267068
- Pcyox1 (prenylcysteine oxidase 1): (TS23, RNA in situ) PMID:21267068
- Pdcd4 (programmed cell death 4): (TS23, RNA in situ) PMID:21267068
- Pdlim5 (PDZ and LIM domain 5): (TS23, RNA in situ) PMID:21267068
- Plce1 (phospholipase C, epsilon 1): (TS23, RNA in situ) PMID:21267068
- Prdx6 (peroxiredoxin 6): (TS23, RNA in situ) PMID:21267068
- Prune2 (prune homolog 2): (TS23, RNA in situ) PMID:21267068
- Ptgfrn (prostaglandin F2 receptor negative regulator): (TS23, RNA in situ) PMID:21267068
- Qpct (glutaminyl-peptide cyclotransferase (glutaminyl cyclase)): (TS23, RNA in situ) PMID:21267068
- Rai14 (retinoic acid induced 14): (TS23, RNA in situ) PMID:21267068
- Rfx2 (regulatory factor X, 2 (influences HLA class II expression)): (TS23, RNA in situ) PMID:21267068
- Rgs2 (regulator of G-protein signaling 2): (TS23, RNA in situ) PMID:21267068
- Rhob (ras homolog family member B): (TS23, RNA in situ) PMID:21267068
- Rnaset2a (ribonuclease T2A): (TS23, RNA in situ) PMID:21267068
- Rnaset2b (ribonuclease T2B): (TS23, RNA in situ) PMID:21267068
- Sall1 (spalt like transcription factor 1): (TS23, RNA in situ) PMID:21267068
- Scrn1 (secernin 1): (TS23, RNA in situ) PMID:21267068
- Serinc5 (serine incorporator 5): (TS23, RNA in situ) PMID:21267068
- Sh2d4a (SH2 domain containing 4A): (TS23, RNA in situ) PMID:21267068
- Shh (sonic hedgehog signaling molecule): (TS21, RNA in situ) PMID:7916661; (TS23, RNA in situ) PMID:21267068
- Sirpa (signal-regulatory protein alpha): (TS23, RNA in situ) PMID:21267068
- Slc14a1 (solute carrier family 14 (urea transporter), member 1): (TS23, RNA in situ) PMID:21267068
- Slc25a32 (solute carrier family 25, member 32): (TS23, RNA in situ) PMID:21267068
- Slc44a5 (solute carrier family 44, member 5): (TS23, RNA in situ) PMID:21267068
- Slc6a17 (solute carrier family 6 (neurotransmitter transporter), member 17): (TS23, RNA in situ) PMID:21267068
- Smarca1 (SNF2 related chromatin remodeling ATPase 1): (TS23, RNA in situ) PMID:21267068
- Snx18 (sorting nexin 18): (TS23, RNA in situ) PMID:21267068
- Susd2 (sushi domain containing 2): (TS23, RNA in situ) PMID:21267068
- Tjp1 (tight junction protein 1): (TS23, RNA in situ) PMID:21267068
- Tle2 (transducin-like enhancer of split 2): (TS23, RNA in situ) PMID:21267068
- Tm4sf1 (transmembrane 4 superfamily member 1): (TS23, RNA in situ) PMID:21267068
- Tmem14c (transmembrane protein 14C): (TS23, RNA in situ) PMID:21267068
- Tmem254 (transmembrane protein 254): (TS23, RNA in situ) PMID:21267068
- Tmem59 (transmembrane protein 59): (TS23, RNA in situ) PMID:21267068
- Ttc6 (tetratricopeptide repeat domain 6): (TS23, RNA in situ) PMID:21267068
- Unc45a (unc-45 myosin chaperone A): (TS23, RNA in situ) PMID:21267068
- Vtn (vitronectin): (TS23, RNA in situ) PMID:21267068
- Wdpcp (WD repeat containing planar cell polarity effector): (TS23, RNA in situ) PMID:21267068
- Wipi1 (WD repeat domain, phosphoinositide interacting 1): (TS23, RNA in situ) PMID:21267068
- Yju2 (YJU2 splicing factor): (TS23, RNA in situ) PMID:21267068

Structure: metencephalon floor plate
Identifier: EMAPA:17258
Parent terms: is a floor plate; part of metencephalon
